Organism: Homo sapiens
Source: Enrichr library Rummagene kinases
Set type: gene sets mined from supplementary tables of open-access papers
Resource: https://rummagene.com/

Genes (42):
ABL2, AURKB, TTN, TEC, GSK3B, CDK5, MAPK3, AURKA, CAMK2B, TYK2, ARAF, ABL1, MAP3K2, PTK2B, CSK, MAPK14, YES1, WEE1, CSNK2A1, EPHB2, MAPK1, EPHB4, HCK, SRC, FER,
BRAF, CSNK2A3, PRKCA, FYN, PAK4, PDPK2P, PRKAA1, PDPK1, TNK1, RPS6KA3, CAMK2D, LYN, MAP4K2, TGFBR1, PRKDC, CDK2, CSNK1D

Set: PMC3280254-pone.0031015.s020.txt--CSK CSK
Study: PMC3280254
